Cul4-RING E3 ubiquitin ligase complex
Mus musculus, Gene Ontology annotations

A ubiquitin ligase complex in which a cullin from the Cul4 family and a RING domain protein form the catalytic core; substrate specificity is conferred by an adaptor protein.

Identifier: GO:0080008
Parent terms: is a cullin-RING ubiquitin ligase complex
Child terms with annotated genes: Cul4A-RING E3 ubiquitin ligase complex (18); Cul4B-RING E3 ubiquitin ligase complex (7)
Aspect: cellular component
Evidence codes: IBA biological aspect of ancestor; IDA direct assay; IEA electronic annotation; ISO sequence orthology; ISS sequence or structural similarity

Genes annotated directly (16):
- Trpc4ap (transient receptor potential cation channel, subfamily C, member 4 associated protein): is active in, ISS; IEA; ISO
- Dcaf4 (DDB1 and CUL4 associated factor 4): part of, IBA; ISO
- Dcaf8l (DDB1 and CUL4 associated factor 8 like): part of, IBA; IEA
- Dcaf13 (DDB1 and CUL4 associated factor 13): part of, IDA PMID:31492966; ISS; IEA; ISO
- Dda1 (DET1 and DDB1 associated 1): part of, ISS; IBA; ISO
- Dcaf11 (DDB1 and CUL4 associated factor 11): part of, ISS; IBA; ISO
- Dcaf12l1 (DDB1 and CUL4 associated factor 12-like 1): part of, IBA
- Dcaf12l2 (DDB1 and CUL4 associated factor 12-like 2): part of, IBA
- Trim63 (tripartite motif-containing 63): part of, IDA PMID:31391242
- Wdtc1 (WD and tetratricopeptide repeats 1): part of, IBA
- Cul4a (cullin 4A): part of, ISS; IEA; ISO
- Dcaf7 (DDB1 and CUL4 associated factor 7): part of, ISS; IEA; ISO
- Dcaf8 (DDB1 and CUL4 associated factor 8): part of, IDA PMID:31391242; ISS; IBA; IEA; 1 more
- Fbxw5 (F-box and WD-40 domain protein 5): part of, IEA; ISS; ISO
- Ercc8 (excision repaiross-complementing rodent repair deficiency, complementation group 8): part of, ISS; IEA; ISO
- Ddb1 (damage specific DNA binding protein 1): part of, IDA PMID:31492966; ISS; IEA; ISO

Genes annotated directly: part of, IEA; ISO (5):
Cul4b, Ddb2, Det1, Dtl, Rbx1

Genes annotated directly: part of, ISS; IBA; IEA; ISO (8):
- Dcaf12 (DDB1 and CUL4 associated factor 12)
- Dcaf10 (DDB1 and CUL4 associated factor 10)
- Dcaf15 (DDB1 and CUL4 associated factor 15)
- Dcaf5 (DDB1 and CUL4 associated factor 5)
- Dcaf17 (DDB1 and CUL4 associated factor 17)
- Dcaf6 (DDB1 and CUL4 associated factor 6)
- Ambra1 (autophagy/beclin 1 regulator 1)
- Dcaf1 (DDB1 and CUL4 associated factor 1)

Further genes annotated to more specific terms (6):
Glmn, Cop1, Wdr77, Cdkn1b, Crbn, Arih1
